microRNA set: NONMMUG015466
Species: Mus musculus
Database: miEAA, NPInter mature

microRNAs (6):
mmu-miR-135a-5p, mmu-miR-135b-5p, mmu-miR-149-5p, mmu-miR-452-3p, mmu-miR-5127, mmu-miR-532-5p
